Disease: X-linked dominant inheritance
Species: Homo sapiens
Database: DisGeNET, all sources
UMLS: C1847879
Class: Finding

Score 0.1 to 0.3 (65):
ALAS2, AMELX, ATRX, CHM, CLCN4, COL4A5, COX7B, DDX3X, DIAPH2, EDA, EFNB1, ACSL4, FHL1, FLNA, FMR1, G6PD, GDI1, GJB1, GK, HSD17B10, HCCS, HNRNPH2, LAMP2, MECP2, NDUFS4,
NHS, PDHA1, PDK3, PHEX, PLS3, RPS6KA3, RS1, SLC16A2, SRY, CDKL5, SYN1, SYP, SLC35A2, KDM6A, RNF113A, USP9X, SMC1A, NAA10, OFD1, IKBKG, CASK, HDAC6, SLC9A6, EBP, WDR45,
IQSEC2, SMPX, UBQLN2, NSDHL, NDUFB11, BCOR, HDAC8, PORCN, ALG13, LAS1L, GPR101, FRMD7, CCNQ, AMER1, NEXMIF
